# PAN 1

Organism: Homo sapiens
Source: Enrichr library Pfam Domains 2019
Set type: genes whose proteins contain a domain or belong to a family
Resource: https://pfam.xfam.org/

Genes (9):
- F11 (coagulation factor XI)
- HGF (hepatocyte growth factor)
- KLKB1 (kallikrein B1)
- MST1 (macrophage stimulating 1)
- MST1L (macrophage stimulating 1 like (pseudogene))
- PLG (plasminogen)
- PLGLA (plasminogen like A (pseudogene))
- PLGLB1 (plasminogen like B1)
- PLGLB2 (plasminogen like B2)
